Organism: Homo sapiens
Source: Harmonizome dataset DepMap CRISPR Gene Dependency
Set type: cell line
Association: gene-cell line associations by sensitivity of cell line to gene knockdown
Measurement: relative cell proliferation

Genes (426):
PRNP, KRABD1, REG3G, CES2, GSTZ1, RGL2, TCEANC, RGS17, WT1, ARFGAP2, MYRIP, CST6, VIP, SEC23IP, CTSF, ALPI, SECISBP2, CYP8B1, LYRM9, C17orf67, EMX2, TRPM5, OR10G3, FAM180A, C1QB,
ANG, RARRES1, ACCSL, WFIKKN1, EPG5, STS, SOX17, BSDC1, SHH, GJB4, TANC2, C22orf42, PCDHA5, FAAH, ZFP1, OR4X1, DHX34, ZW10, ALKBH8, MOSPD2, CCNE1, GPR15LG, SCPEP1, ZNF609, CCDC124,
PAX8, EMILIN1, COL22A1, SAMD4A, ZDHHC24, CRB1, SFTPC, DUOXA1, ANXA9, IRGM, KRTAP12-2, MMADHC, GABRR2, AAK1, SLC23A2, SLC9A3, SLC2A2, OR2A12, TLR7, BMP8B, PLAAT4, ZBTB6, WSCD1, OTOG, TRAP1,
ECHDC3, PCDHA6, GCSAML, MADD, SLITRK3, ACCS, ZSCAN32, PTGES2, COL8A2, WDR13, CCDC88B, SLC13A2, DDX19B, ASAP3, ANHX, ZNF317, WASL, TH, SEBOX, VSTM5, ZYX, CCDC158, FAM194C, CSTB, PTPRN2,
ZNF579, TIPE2, ARL8A, MARK4, DEFB136, CLDN9, CA12, SIVA1, BECN1, CEP350, TFG, HSF5, AVPR1B, ZNF276, CBR4, CASR, CLU, UNKL, AMH, SLC7A14, ARHGAP29, ZNF268, PRKD1, DCLK3, SLC22A11,
CCDC92, DMP1, SLC1A6, NKIRAS1, TMEM216, SPATC1, CHST1, FBXL3, EMC2, OPTN, DPEP3, RGR, LRRC3B, ANK2, TMEM151A, ZNF705G, APCDD1, SLC25A47, SPAM1, NSG1, SYT16, TRAPPC13, CABP4, COMMD9, LMOD1,
MYBPC3, HPF1, BRSK2, TOR1B, YIPF5, AP5B1, AZI2, THBS4, TRMO, UNC119, MAGEC2, NOSTRIN, TP53I13, B3GNT6, CHRM2, ZNF839, EBI3, FRMPD4, DNAH10, WFDC5, C19orf25, DCDC2B, GPR20, NR1D2, SEL1L,
MVB12A, NEMP1, KLHL36, SNAI1, IMPG1, TIGD3, ASGR1, OCA2, TSSK3, FKBP15, AP5S1, SNX3, KDM4E, SEC24A, C1orf159, RAB21, NGEF, ARID1A, C2CD3, IER3IP1, DOCK11, TMPRSS12, HEATR4, DSC2, KRTAP19-5,
SUSD5, SCML1, MNS1, GDPD4, ADIPOQ, CNNM3, RANBP9, KIAA1143, PDE2A, C1QTNF4, CHRM4, HILPDA, EEF2K, DMWD, IGFN1, FAM24A, CCHCR1, LRP11, NPM3, TSTD2, KY, SLC25A43, GJB3, C8orf88, SLC22A14,
SPZ1, PSD2, PXMP2, C6orf15, MYH15, PTRH2, GOLGA3, LRRC45, APRT, GABRA5, AKR1B1, STOM, CCR5, CIZ1, PKP1, DNAJB13, TDP1, TRAPPC2L, OR4B1, TBC1D25, MECOM, CPT2, ITGB3, UBE2E2, SGTB,
GPR119, MAPK6, SLURP1, TDRD6, SLITRK2, ZNF140, SNX21, PRKCZ, RNF32, SH2D4B, BSND, TAS1R3, C9orf50, PLAAT2, NKAPD1, VPS39, REEP5, ARHGAP32, TNFAIP3, GLO1, TRAF3, CCR4, MACROH2A1, EXTL2, KLK13,
ADAMTSL2, MPG, IER5L, UVRAG, FAM89B, LHX9, ALKBH7, RAB31, WTIP, SLC9A5, C1QC, GALK1, ALDH4A1, ESPNL, CEP78, KCNC3, ZNF696, IRGC, FERD3L, CSGALNACT1, CAMK1G, FAM162B, FAAP20, GIMAP4, IL7R,
SLC60A1, MID1, HPCAL4, TNFRSF12A, LRRC46, RNF25, GFRA4, SFI1, SLC18A2, GABRR1, SULT2A1, PCED1A, CYLC1, ERVFRD-1, GIPR, TNFAIP8, CATSPERQ, IKBIP, SLC24A3, MYCBPAP, PRM2, AIPL1, PMEPA1, LCA5, P2RY6,
TESMIN, NOVA2, C5orf46, CLEC2L, NTMT1, GAS2L1, P2RY2, SLC17A9, DORIP1, PKN3, VAMP8, STAB2, CRY2, ETV5, ADAM19, MAEA, HSBP1L1, CCDC63, CLCN4, OR2AG2, DHTKD1, RTP1, ACADL, DUSP1, CSK,
TTPA, LRRC8A, PARD3, NUP210, NIPAL1, PEBP4, FOXD4L5, NPW, RAP1A, CHIT1, GZMH, TROAP, IMPACT, LNX1, PBRM1, PLA2G12B, BRMS1, CBLL2, PCM1, MCTP1, EPHB6, GMIP, RIF1, CTRC, OR4C46,
CD300LD, CNTN2, RTN4RL1, ZNF608, SPTA1, DOK6, LRRC8E, FOXP2, CCL20, FBXL8, SNX17, RAPSN, SLC17A2, SLFNL1, PRRC2C, WFDC2, VTI1A, PI4K2A, RHBDF2, GAL, TF, NUP42, GPR143, LRRC30, GCDH,
EHHADH, OR8B4, CNGB1, SLC24A1, LRRC7, OFD1, FIBCD1, CRELD2, HCN4, UCP3, KCNJ3, CXCR6, TUBA3E, MAST2, ZNF329, CCNF, COQ8A, KCNJ11, IGDCC4, CBLIF, PTGS1, ADAM33, SLFN14, CXorf38, PCDHGA10,
APOD

Gene set: TO14
Serous Ovarian Cancer cell line (Cancer Dependency Map)
Link: https://depmap.org/portal/cell_line/ACH-001403
